GO term: positive regulation of mitotic nuclear division
Species: Sus scrofa
Database: Gene Ontology annotations
Description: Any process that activates or increases the frequency, rate or extent of mitosis.
Identifier: GO:0045840
Synonyms: positive regulation of mitosis; up regulation of mitosis; up-regulation of mitosis; upregulation of mitosis
Parent terms: is a regulation of mitotic nuclear division; is a positive regulation of nuclear division; is a positive regulation of cell cycle process
Regulates: positively regulates mitotic nuclear division
Child terms with annotated genes: positive regulation of mitotic metaphase/anaphase transition (13)
Aspect: biological process
Evidence codes: IBA biological aspect of ancestor; IEA electronic annotation; ISS sequence or structural similarity

Genes annotated directly (4):
- EREG (epiregulin): involved in, IBA; IEA
- TGFA (transforming growth factor alpha): involved in, IBA
- IGF2 (insulin like growth factor 2): involved in, IBA
- DMRT1 (doublesex and mab-3 related transcription factor 1): involved in, IEA; ISS

Genes annotated directly: involved in, IEA (10):
INS, PDGFB, CD28, LRP5, NUP62, PDGFRB, EGF, EPGN, IL1A, EDN1

Further genes annotated to more specific terms (13):
CDC23 SKA3 MAD2L1BP ANAPC11 CUL3 ANAPC5 RB1 PLK1 NSMCE2 ANAPC7 UBE2C CDC16 SKA1
